eye photoreceptor cell differentiation (GO:0001754)
Danio rerio, FishEnrichr library GO Biological Process 2018

Set type: genes annotated to a Gene Ontology biological process

Genes (40):
- adgrv1 (adhesion G protein-coupled receptor V1)
- agtpbp1 (ATP/GTP binding carboxypeptidase 1)
- apc (APC regulator of WNT signaling pathway)
- bco1 (beta-carotene oxygenase 1)
- cdipt (CDP-diacylglycerol--inositol 3-phosphatidyltransferase (phosphatidylinositol synthase))
- cep290 (centrosomal protein 290)
- cpsf4 (cleavage and polyadenylation specific factor 4)
- crb2b (crumbs cell polarity complex component 2b)
- crx (cone-rod homeobox)
- dctn1a (dynactin subunit 1a)
- dctn1b (dynactin subunit 1b)
- dctn2 (dynactin subunit 2)
- dhdds (dehydrodolichyl diphosphate synthase)
- dnmt3bb
- dync1h1 (dynein, cytoplasmic 1, heavy chain 1)
- dzank1 (double zinc ribbon and ankyrin repeat domains 1)
- ehmt2 (euchromatic histone lysine methyltransferase 2)
- gdf6a (growth differentiation factor 6a)
- ift57 (intraflagellar transport 57 homolog (Chlamydomonas))
- ift88 (intraflagellar transport 88 homolog)
- irx1a (iroquois homeobox 1a)
- kif17 (kinesin family member 17)
- med29 (mediator complex subunit 29)
- ninl (ninein-like)
- odc1 (ornithine decarboxylase 1)
- pcdh17 (protocadherin 17)
- pdzd7a (PDZ domain containing 7a)
- popdc1 (popeye domain cAMP effector 1)
- prom1a (prominin 1a)
- prom1b (prominin 1 b)
- rdh5 (retinol dehydrogenase 5 (11-cis/9-cis))
- rtn4ip1 (reticulon 4 interacting protein 1)
- rx1 (retinal homeobox gene 1)
- rx2 (retinal homeobox gene 2)
- sec13 (SEC13 homolog, nuclear pore and COPII coat complex component)
- shha (sonic hedgehog signaling molecule a)
- tbx2b (T-box transcription factor 2b)
- ush2a (Usher syndrome 2A (autosomal recessive, mild))
- znf644a (zinc finger protein 644a)
- znf644b (zinc finger protein 644b)
